Organism: Homo sapiens
Source: Harmonizome dataset CTD Gene-Chemical Interactions
Set type: chemical
Association: gene-chemical associations by manual literature curation
Measurement: association by literature curation

Genes (7):
- BAX (BCL2 associated X, apoptosis regulator)
- CASP3 (caspase 3)
- BCL2 (BCL2 apoptosis regulator)
- CAT (catalase)
- SOD2 (superoxide dismutase 2)
- TP53 (tumor protein p53)
- TNF (tumor necrosis factor)

Set: Ferric Compounds
Link: http://ctdbase.org/detail.go?type=chem&acc=D005290
